ZNF395 (zinc finger protein 395)
Homo sapiens, ChIP-Atlas target genes

Method: ChIP-seq peaks within 1 kb of the transcription start site, averaged over public experiments; at most 1,000 genes are listed

Genes ranked by mean peak score (1000):
ZNF595 UBE3C NDUFAB1 MPND P4HB NPAS4 PGP ARID4A MTRNR2L8 OPLAH MTRNR2L2 TSLIG1 RBBP4 BABAM1 DOLPP1 HTR5A SUMO3 G6PC3 CYB5R4 EIF3F FEM1A ADGRB3 BMAL1 LZTR1 CNOT1
UCKL1 RGPD2 RGPD1 MYCL FANCD2 PLEKHF2 SUMO2 SMARCA4 RIN3 CXXC1 LEMD2 OXNAD1 DPH3 ZBTB14 ZSCAN31 TSNAXIP1 RANBP10 SEC24C INTS12 GSTCD TRMT2A RANBP1 RALGDS HM13 MARCHF2
XKR7 RRS1 MED15 RNF166 CTU2 DNAJB2 AP2S1 PAFAH2 PANK4 CCDC124 C1orf159 AP2A2 UTP11 UFD1 CDC45 IFRD2 CLPB VPS29 RAD9B RABGAP1L PPP5D1P CALM3 CALCOCO1 TCEA2 CHMP4B
ANKS6 MMACHC CCDC163 MOB1B DDX23 USP31 CLPX PRCC MARS1 ARHGAP9 IQSEC3 AHCYL2 GTF2H4 ANAPC7 CRKL MPV17L2 BTNL10P DYNC2I2 GRHL1 TCERG1 IFT140 CRAMP1 TM2D2 ADAM9 SH3GL1
C17orf58 DAZAP1 HIKESHI POMZP3 FGGY RNF130 ST3GAL2 NUP214 KDM7A AEN ALG6 SZRD1 PPIL2 DGCR8 GSPT1 TOR1A MAN2A2 C1orf174 PHF12 IL1R1 DHX40 NFE2 G3BP2 INTS9 HMBOX1
SFT2D2 SLC39A3 PTP4A3 CABIN1 VPS50 HEPACAM2 PMS2 AIMP2 BNIP3L ANKRD40 CPLX2 CDK5RAP2 ATP5F1E YPEL1 FBXL19 TYW2 PRAME GFER STAU2 MIER1 ING3 VARS1 USF2 NUDCD1 CCDC88A
MRPL40 HIRA SLFN14 RCAN1 PRKCSH ODAD3 ZNF484 MRPS15 MTRNR2L9 STRIP1 PEMT CALR3 C19orf44 FASN TSSC4 SKIC2 NELFE SNAP29 PI4KA GNB1 DNAJC11 THAP7 HPCA AP4E1 TDRKH
TSC2 NTHL1 ISG20 FKBP1A NAGLU BOD1 COXFA4 CFAP206 CCDC146 PDE4A URB2 TAL1 TAF5L MUS81 CARD8 BANP TEDC1 MICOS13 HSD11B1L RIPOR3 PHF13 MED27 KPNB1 NPEPPS SPG11
ZNF444 GFM1 POLM AP3M2 LARS1 CLSTN1 PPP1R12B ZDHHC5 FKBP8 NMNAT1 LZIC SLK TOP3B CCDC86 TMTC3 CEP290 ATXN7L2 CRTC2 RPIA SCNM1 MEF2C LYSMD1 SLC4A2 SKIL RRP1B
HSF2BP CELSR3 FCHSD2 DFFA SNX12 SMURF1 TTC13 RALBP1 GP1BB CCDC174 SCAMP5 TPGS1 NADK2 WDPCP MDH1 AURKAIP1 AKR1E2 AHCTF1 CSTF3 TNFAIP1 IFT20 CYCS NUF2 L1CAM SRSF6
PTBP3 FAM222A PARG MAPK1 SDE2 RWDD1 KHSRP SCYL3 SAR1B ABCF2 SLC7A6 SCAF1 BLOC1S4 SRPRA KIAA1586 CHD4 PNPT1 PPFIA4 BTRC ZNF225 TAF13 MAZ FASTKD1 TXLNA SLX4IP
METTL3 PTK2 BAGE4 BAGE3 BAGE ABCA3 HERC1 FLYWCH1 OTUD7A GBA1 EXOC2 RBBP5 NSUN5 GPATCH3 WDR4 LTV1 PEX26 UNK CAD SGTA IFRD1 EIF4H RPP40 INVS ERP44
VDAC2 PAK1IP1 C6orf52 UBE2L3 MST1 CTBP1 SRSF4 CCAR2 ZSWIM9 LIG1 GFUS PIK3R3 PPOX IFTAP CENPS-CORT CENPS PI16 MXD1 SLC27A4 TRUB2 LARP4B COQ4 BRK1 AUNIP ZMPSTE24
DSTYK UBE2E3 SRM SNAPC5 UBALD2 TCTA RHOA MRPL24 UBQLN4 LAMTOR2 ZNF3 LYL1 SKIC8 PRR14 HSPA9 SMARCB1 CCAR1 DEDD PDCD2 LARS2 TAF3 MRPL45 OARD1 NFYA PTBP1
PPRC1 DHDDS TMEM43 CHCHD4 NOM1 MIA3 UQCC2 VILL POLR2K TRAPPC3 NELFA TRAF7 RBM28 AMMECR1 TFPT PRPF31 TIMM21 PHF19 FBXO15 SLX9 ZGPAT YTHDF2 UBE2Q2 ARFRP1 ADK
HNRNPAB ORMDL3 GAB2 SMDT1 C19orf53 ZNF74 SLC35B4 SIRT2 NFKBIB IPO13 NCOA5 SLC39A13 NSD1 IGF1R TBX6 METTL2B GNB4 LCOR KAT7 C21orf58 MCRS1 LAMP1 SNF8 PPIL4 KAT6A
HP1BP3 MRFAP1 GLRA1 MLLT10 EPHA10 UBR2 ATP6V0D1 AP3D1 ZBTB40 NOC4L DDX51 NMT1 DCAKD NSD2 CMIP DDX46 ZNF451 TBL3 EPC1 TM9SF4 KIF15 KIAA1143 SCRT1 ATG9A ANKZF1
VCPIP1 C8orf44-SGK3 VPS33A PCBP1 NIP7 MKRN3 COG8 NDUFS7 TSPAN10 NPLOC4 KBTBD7 RAB29 GPR137 COG2 WDR62 THAP8 MRPL3 CHFR BAG6 TMEM115 SUPV3L1 PHB1 ZNF585A PNKD CHD7
AAMP ILF3 WWP1 PRKCA MRPS33 USP28 CHIC2 LYRM4 FARS2 TFEB CCZ1B SLC25A6 TMED1 RFX1 INKA2 DDX20 ATL3 KPNA2 TMPPE NME1-NME2 NME1 GLB1 ABCB8 MVB12A SNX17
LYPLA2 EIF2B4 BARHL1 SCG3 TMEM185B PXT1 KCTD20 CLEC16A RANGAP1 PINX1 SKA2 PRR11 JOSD2 AKIRIN1 RPS7 DIP2A VWA7 TRPC4AP CDK5 PIP4P1 ASF1B WDR74 HSP90B1 ELOC CHCHD3
WDTC1 WBP2 EIF2D SIRT1 PREPL L3MBTL2 DYNC1I2 CAMTA1 CAMKMT PHF21A SCRIB HDAC6 SLMAP SLC25A16 SEC13 TMEM69 GPBP1L1 ADNP WDR1 SOX6 SF3A3 C11orf58 RTL10 GNB1L UTP15
SAYSD1 ANKRA2 XPO6 KAT5 WSB1 SYMPK HMX3 FOXA3 ACTN4 UBA5 TTC33 RPSA NEUROD4 WDHD1 SOCS4 PATZ1 SRGAP2 RUMY1 CIC UQCR11 PPP1R12C NTAN1 CRADD SRRT NR1D2
NKIRAS1 HMBS BIRC5 NUDT13 USP9X PDE12 NUP93 NUP205 CCDC90B RIC8B CDK11B ZFYVE28 CFAP99 C1orf74 ATP5MF-PTCD1 ATP5MF MCUR1 CAMKK2 KDM1A DARS2 CENPL THRAP3 TBC1D17 SDAD1 GORASP2
ERAP1 AKT1S1 SAMD9L ADCYAP1 PPM1E NPRL2 CYB561D2 TOR1AIP1 SLC25A11 RNF167 RNF220 IBA57 ASIC4 AP3S2 TUFT1 DYNLT4 RUVBL1 GYPB BTBD19 DLGAP4 SPN SMG5 FBXL5 ZNF341 PNO1
FAM168B SLC33A1 NAPA KLHL20 CTU1 KATNA1 UBXN2A TMEM181 RPS26 AGPS HNRNPF SIRT4 ATP13A1 IMPACT VRK1 UBE2G2 TRIP4 PHIP DMAP1 TMEM222 NOP14 GRK4 TRMO CYREN SCAP
ATP5PO ATG5 TOR2A MRPS10 PXMP4 SLC38A7 B3GALNT2 ZNF2 SETMAR RPGRIP1L PRMT3 OR8G2P FTO ZNF32 GTPBP10 C3orf86P ATG4D TMEM242 RNASEH1 GARS1 B4GALT3 ASXL2 ZC3H18 FIBP CHMP3
ATXN7L3 PPP2R5B GTF2I FBXO48 APLF UBIAD1 POTEE DRAM2 CEPT1 UQCC1 RTN4IP1 QRSL1 MAPK8IP2 ZNF280C SMIM13 COPS6 LCORL ITPR1 PRR5 UBE2E2 DUS3L ST7 NUP42 SPATA1 RANBP2
MTOR GNG5 ZFYVE19 DNAJC17 ZBTB35 UBE2Q1 TMEM101 SYF2 SDF2L1 ZFP37 WBP1 FBXO46 STAU1 EEF2K CENPN ADSS2 TMEM160 RBM14-RBM4 RBM14 IQCH CCNL1 AAGAB RPS6KB2 RPF1 PABPC1
ZSCAN22 PPP2R3B LSM5 SSBP1 ATP6V0A2 NADK LMTK2 DPP9 UTP3 NOS3 KLHL18 KIF9 GP6 TNPO3 PGBD4 PEX3 HEMK2 GTF2H2C_2 EMC7 EFTUD2 CTCF DNAAF19 CACTIN ASPSCR1 ADAT2
ZC3H11A LSM10 SLC25A32 SCAMP4 RAB7A DCAF13 CNPY3 ADAT3 VIPAS39 AHSA1 UBAP2L LTAP1 B3GAT3 IL33R ACBD5 ZCCHC7 UGGT1 RUFY1 PCIF1 FBXO38 NCDN KIAA0319L CEP350 CBX7 QSOX2
HACD2 ZNF165 NRF1 NRBF2 UPF1 IKZF2 ECH1 SACK1A ZNF140 SLC25A13 SDHD RPUSD4 SIRAL1 NOSIP EIF3B SDHAF3 RPL37 ZYX TTF2 TACC1 SUZ12 RPS14 LRWD1 KIF2A FAM131B
C22orf39 ALKBH4 TRIM23 TRAPPC13 SHLD3 USP48 SYN1 S100A2 RPL18A PDAP1 MALSU1 BUD31 STX4 GOLGA1 HTRA2 ZNG1F ZNG1E ZNG1C WTAP TIMM23 SOD2 ZNF280A TARBP1 SNX19 SMIM12
CCDC59 TSACC SLC36A1 CCT3 CAPN15 ANAPC10 ABCE1 SYP UQCC4 TRAK2 TPRKB STRADB SRSF3 PLEKHM3 PUF60 PSMB2 KBTBD6 ZC3HC1 SRP19 KANSL3 TTC4 FAM185A TANGO2 STAM2 NFYC
FIS1 ZNF84 UBAC1 MED18 DDI2 STX18 NR1H3 CCDC137 ACP2 PPP6R1 BCAS2 SULT2B1 LASP1 CCRL2 SNRPE SEC14L1 GTF2H2C VGF MAPKAP1 ZNF391 HLCS ZNF684 TIPRL KIFC1 CACNG3
SUSD1 TDRD7 KNL1 TCHP CDK11A BNIP1 TSEN15 SRRM2 SLX1B SLX1A RPS13 HAGH GTF2H2 FAHD1 BOLA2B BOLA2-SMG1P6 BOLA2 TARBP2 DNAJB12 ZNF554 TMEM9B STK40 GTF2IRD1 DHX8 UQCRH
TTC1 NDUFB5 NDUFAF6 MRPL47 LRRC41 TRNAU1AP POLR2J3 GET4 GDAP1 TFCP2 ST6GAL1 SPNS1 RTEL1 P2RX6 MELK KMT2B PIGZ RUMY3 TOMM40 SRGAP2C SPINK4 H3-3A RUMY2 FAM168A WASHC2C
PNPLA8 NAPEPLD CASS4 ZNF318 LYPLA1 HSPH1 CBLL1 BAZ1B PUM1 IKBIP EXOC6 APAF1 ZFYVE27 TPR RAD23A ODR4 CLCN7 ZW10 TRMT6 PPM1A SLC33A2 MCM8 TNXB RPA2 OSCAR
NDUFA3 MTHFD1L ESYT2 DESI2 RIMOC1 ABCF1 CENPF MRTO4 EMC1 CMTM3 ZNF280D SRFBP1 RAB30 KDM3A CPQ BTBD9 NDUFAF4 KLHL32 MTMR9 KLHL12 KIF20A COPS4 BRD8 TUT1 TMEM245
POLE4 LETM1 KIF22 CACYBP TMBIM1 RPL27 FOXRED2 FNBP4 DNM1 DCLRE1B CIZ1 AP4B1 ZNF185 SLC45A4 PAPSS1 EBAG9 SS18L2 SEC22C NTMT1 MRPL42 FRAT1 ZNF805 PRC1 MAGOH CPEB2
CDC20 XKR9 UBLCP1 SMARCAL1 LACTB2 DPAGT1 ATP5MC2 TYK2 TTC39A SLC25A12 PRRG2 GYPA GSK3A VEZT PSMD3 MGRN1 GALM FGD6 AKIRIN2 YARS1 WDR46 S100PBP PFDN6 GNA13 STK25
